Organism: Homo sapiens
Source: Human Phenotype Ontology gene annotations

Genes with this phenotype in their diseases (8):
- BEST1 (bestrophin 1): Best vitelliform macular dystrophy (ORPHA:1243, occasional); Adult-onset foveomacular vitelliform dystrophy (ORPHA:99000, frequent)
- CHM (CHM Rab escort protein): choroideremia (OMIM:303100); Choroideremia (ORPHA:180, frequent)
- EPHA2 (EPH receptor A2): cataract 6 multiple types (OMIM:116600)
- IMPG1 (interphotoreceptor matrix proteoglycan 1): Adult-onset foveomacular vitelliform dystrophy (ORPHA:99000, frequent)
- IMPG2 (interphotoreceptor matrix proteoglycan 2): Adult-onset foveomacular vitelliform dystrophy (ORPHA:99000, frequent)
- POU3F4 (POU class 3 homeobox 4): Xq21 microdeletion syndrome (ORPHA:1435, very frequent)
- PRPH2 (peripherin 2): Adult-onset foveomacular vitelliform dystrophy (ORPHA:99000, frequent)
- UBE3B (ubiquitin protein ligase E3B): Oculocerebrofacial syndrome, Kaufman type (ORPHA:2707, occasional)

Phenotype: Chorioretinal scalloped atrophy
Well-defined, pale patches in the fundus.
Identifier: HP:0001139
Parent terms: is a Abnormal choroid morphology
